BHLHE22 (basic helix-loop-helix family member e22)
Homo sapiens, ChEA3 tissue library, osteoblast

Content: genes co-expressed with the factor in samples of this tissue

Co-expressed genes (299):
CRABP1, RIPOR3, CHRDL1, ADH1B, OSR2, APCDD1, AC114755.3, REXO1L2P, BRINP2, SOD3, RASL11B, ADH1A, CFAP126, EPHB6, ZNF519P3, OR7E4P, MASP1, OR7D4, ALDH1A1, IRS2, SIM1, SAA2-SAA4, RASL11A, CYP7B1, TTTY25P,
ISL2, ASTN1, PTK2B, IRAK3, ADGRD1, LMTK3, PRSS59P, GPRC5B, ADM, RP11-78F17.3, PRIMA1, ADAM33, TCIM, SOD2, RARRES1, SORBS1, S1PR3, ADRA1B, FOXF2, HSD11B1, CD79B, MARCHF10, CLDN7, KRT8P48, DPT,
OTULINL, STOM, PDK4, F10, APOD, DAB1, SYPL2, TWIST2, PLEKHA6, FBLN2, RAB3D, RP11-589F5.4, FBLN1, GLUL, MBL1P, TLE1, CLIC6, POM121L7P, MEIS1, CD7, TBX4, SHOX2, GALNT15, ACVRL1, CEBPD,
CLU, RP11-111F16.2, FOXF1, SOCS1, SLC10A6, MAB21L1, IL15RA, CIMAP1B, TRANK1, FAM167B, SECTM1, GRK5, AADACL4, ROM1, RGL3, OR13C2, BMP4, LINC02572, CNNM1, PISD, C1R, MAOA, DKK1, ADCY3, C3,
POU2AF3, RP11-15E1.6, OLFM4, NYNRIN, C1QTNF1, TBX5, RASL12, HCG4P11, SFRP1, PDZK1IP1, YPEL4, MBL3P, SAA2, PLXNC1, MYLKP1, EDNRB, CSF1, EIF4A2P3, GLDN, SLC39A8, ZBTB16, CEBPB, SALL1, ELF3, ECE1,
TNFAIP2, GRIA1, FAM107A, OPRL1, SHC3, STAT5B, CFD, POM121L9P, ABCB10P1, IGHV5-78, OR10Z1, PRAMEF15, RP11-1223D19.6, RP11-384D10.1, SIGLEC5, AC003045.1, AC005040.3, AC005477.1, AC008132.14, AC009947.5, AC010492.5, AC114812.5, AC136896.2, ADAD1P2, AP000648.3,
BMP6P1, BOD1P2, BPY2, BPY2B, BPY2C, CA5AP1, CD1E, CDY18P, CHCHD2P4, CRIP1P2, CRYGA, CT47B1, CTB-14A14.1, CTB-1I21.2, CTB-47B8.4, CTC-369M3.1, CTC-523E23.9, CUX2P1, DPPA2P2, FAM166AP2, FDPSP6, FRG2JP, GTF3AP6, HELT, HMGN2P26,
HPRT1P3, IFNA12P, IGHV3OR16-16, IGHVII-30-1, IGKV1-13, IGKV2D-10, IGLJCOR18, IGLV10-54, KRT19P3, KRTAP10-11, KRTAP13-5P, KRTAP4-3, KRTAP9-4, LACRT, LGALS9DP, LL22NC03-23C6.12, MIPEPP2, MPTX1, MRPL57P6, MTATP6P18, MTATP6P30, MTCO1P43, MTCO3P5, MTCO3P7, MTND1P19,
MTND1P7, MTND4P2, NFU1P1, OFD1P9Y, OR10G4, OR10H3, OR10J5, OR10R1P, OR11H2, OR11H6, OR11K1P, OR14L1, OR2E1P, OR2P1P, OR2T34, OR4A44P, OR4A4P, OR4A9P, OR4C2P, OR4K1, OR4K14, OR4K15, OR4K2, OR4K5, OR51H2P,
OR51L1, OR51T1, OR52J2P, OR52J3, OR5A2, OR5AC4P, OR5AK2, OR5AN2P, OR5D2P, OR5F2P, OR5H3P, OR5L2, OR8U3, OR6C66P, OR6C72P, OR6C76, OR6R1P, OR7E111P, OR7E39P, OR7E93P, OR7H2P, OSBPL9P3, PHKBP1, PRPF19P1, RBMY2KP,
RCBTB2P1, RHOXF1P2, RP1-154J13.2, RP1-20N18.10, RP11-111A24.2, RP11-145O15.2, RP11-14N4.1, RP11-158O16.1, RP11-219H23.2, RP11-227H4.1, RP11-228O6.2, RP11-252C24.2, RP11-305A4.5, RP11-310A13.2, RP11-326K13.2, RP11-373D7.1, RP11-382N13.6, RP11-395A23.1, RP11-432M8.20, RP11-440L16.1, RP11-453D16.1, RP11-467M13.2, RP11-486O13.3, RP11-490P13.2, RP11-534P19.1,
RP11-539D10.2, RP11-552O4.2, RP11-589F4.2, RP11-622O11.5, RP11-656A10.1, RP11-659P15.2, RP11-665E10.5, RP11-680G24.1, RP11-728L1.1, RP11-72M10.7, RP11-747H12.3, RP11-790I12.6, RP11-810K23.9, RP11-962G15.2, RP13-444K19.1, RP13-644M16.4, RP5-1025A1.2, RP5-905H7.4, RP5-930J4.5, RP5-937E21.1, RPL12P39, RPL30P16, RPP40P1, RPS6P12
